Organism: Caenorhabditis elegans
Source: WormEnrichr library Coexpression Predicted GO Biological Process 2018
Set type: genes predicted for the term from their co-expression with genes already linked to it

Genes (200):
aat-5, abts-3, ace-2, acy-1, acy-2, acy-3, aex-3, amt-3, apa-2, atgp-1, avr-14, B0198.3, bug-1, cab-1, cal-4, camt-1, cca-1, ccb-1, cccp-1, cdk-14, cdka-1, ceh-18, cfi-1, cha-1, che-12,
che-3, ckk-1, ckr-2, clip-1, cmk-1, cpna-5, daf-4, daf-5, dep-1, dgk-1, dkf-2, dlk-1, dop-1, dop-2, dop-3, dop-5, dyc-1, dyn-1, eat-4, egl-10, egl-15, egl-19, egl-2, egl-21, egl-30,
egl-8, exc-5, exc-7, F10E7.9, F21D12.3, fbxl-1, frm-3, gap-1, gar-1, gar-2, gar-3, gbb-1, gbb-2, glc-3, glr-5, gnrr-4, gpa-3, gpa-7, gpcp-1, grk-2, gsa-1, hda-4, hif-1, hlh-30, ida-1,
ist-1, jac-1, jnk-1, jph-1, K09E9.4, kcc-2, kcnl-2, kin-1, kin-2, kin-29, kin-36, klu-1, klu-2, kpc-1, lad-2, let-756, lgc-39, lgc-50, lgc-56, lin-14, lin-18, lin-2, lin-59, M03C11.1, madd-4,
mapk-15, marc-5, mca-3, mec-1, mef-2, mgl-2, mgl-3, mlk-1, mrp-1, nca-2, ncr-1, ncx-4, nep-2, nlg-1, nlp-14, npr-3, olrn-1, pac-1, par-1, pde-1, pde-3, pde-4, pde-6, pdfr-1, pkc-1,
plc-1, plx-2, ptl-1, ptp-3, qui-1, rab-3, rbc-1, rbf-1, rga-6, rig-6, rimb-1, rpm-1, rrc-1, sad-1, saeg-1, sbt-1, scd-2, sem-4, shn-1, slo-1, slo-2, sma-9, sng-1, snt-4, soc-2,
sol-1, svh-5, syd-1, syg-1, tag-180, tax-6, tbc-16, tbc-8, tmc-1, tom-1, tpa-1, trk-1, trp-1, trp-2, tub-2, twk-17, tyra-3, ubc-17, unc-10, unc-103, unc-104, unc-13, unc-14, unc-16, unc-18,
unc-2, unc-31, unc-36, unc-41, unc-43, unc-44, unc-49, unc-51, unc-53, unc-58, unc-64, unc-68, unc-7, unc-70, unc-73, unc-77, unc-79, unc-80, unc-82, unc-83, unc-9, zag-1, zfh-2, zfp-1, zoo-1

Gene list: regulation of dauer larval development (GO:0061065)
